# linoleic acid binding

Organism: Canis lupus familiaris
Source: Gene Ontology annotations
Aspect: molecular function
Evidence codes: ISS sequence or structural similarity

Binding to linoleic acid, the 18-carbon unsaturated fatty acid (9Z,12Z)-octadeca-9,12-dienoic acid.

Genes annotated directly (1):
- PPARD (peroxisome proliferator activated receptor delta): enables, ISS

Identifier: GO:0070539
Parent terms: is a long-chain fatty acid binding
